# TG(22:2(13Z,16Z)/20:4(5Z,8Z,11Z,14Z)/18:3(9Z,12Z,15Z))

Organism: Homo sapiens
Source: Harmonizome dataset HMDB Metabolites of Enzymes
Set type: metabolite
Association: protein-metabolite associations by manual literature curation
Measurement: association by literature curation

Genes (34):
- DGAT1 (diacylglycerol O-acyltransferase 1)
- MTTP (microsomal triglyceride transfer protein)
- CPT1B (carnitine palmitoyltransferase 1B)
- APOC3 (apolipoprotein C3)
- APOB (apolipoprotein B)
- LPL (lipoprotein lipase)
- LIPE (lipase E, hormone sensitive type)
- PNPLA4 (patatin like domain 4, phospholipase and triacylglycerol lipase)
- APOE (apolipoprotein E)
- MOGAT3 (monoacylglycerol O-acyltransferase 3)
- CETP (cholesteryl ester transfer protein)
- CPT1A (carnitine palmitoyltransferase 1A)
- P4HB (prolyl 4-hydroxylase subunit beta)
- SLC27A1 (solute carrier family 27 member 1)
- CPT2 (carnitine palmitoyltransferase 2)
- MOGAT1 (monoacylglycerol O-acyltransferase 1)
- MGLL (monoglyceride lipase)
- LIPG (lipase G, endothelial type)
- PNLIPRP2 (pancreatic lipase related protein 2 (gene/pseudogene))
- APOA1 (apolipoprotein A1)
- PNLIP (pancreatic lipase)
- CD36 (CD36 molecule (CD36 blood group))
- APOA4 (apolipoprotein A4)
- PLB1 (phospholipase B1)
- DGAT2 (diacylglycerol O-acyltransferase 2)
- LIPF (lipase F, gastric type)
- PNPLA3 (patatin like domain 3, 1-acylglycerol-3-phosphate O-acyltransferase)
- LIPA (lipase A, lysosomal acid type)
- CEL (carboxyl ester lipase)
- PNLIPRP1 (pancreatic lipase related protein 1)
- LIPC (lipase C, hepatic type)
- APOA5 (apolipoprotein A5)
- CES1 (carboxylesterase 1)
- MOGAT2 (monoacylglycerol O-acyltransferase 2)

Link: http://www.hmdb.ca/metabolites/HMDB54534
